Azotobacter chroococcum (strain mcd 1): curated Gene Ontology annotations
Source: UniProt-GOA
Evidence codes: EXP inferred from experiment; ISS sequence or structural similarity

periplasmic space (cellular component, GO:0042597)
- algL (Alginate lyase): located in, EXP PMID:10049370

cysteine desulfurase activity (molecular function, GO:0031071)
- nifS (Cysteine desulfurase): enables, ISS

poly(beta-D-mannuronate) lyase activity (molecular function, GO:0045135)
- algL: enables, EXP PMID:10049370
